Organism: Caenorhabditis elegans
Source: WormEnrichr library InterPro Domains 2019
Set type: genes whose proteins contain a domain or belong to a family

Genes (86):
nhr-108 nhr-65 nhr-52 nhr-60 nhr-20 nhr-217 nhr-96 nhr-218 nhr-55 nhr-136 nhr-213 nhr-64 nhr-5 nhr-167 nhr-7 nhr-47 nhr-125 nhr-22 nhr-90 nhr-34 nhr-6 nhr-16 daf-12 nhr-42 hizr-1
nhr-197 nhr-150 nhr-106 nhr-35 nhr-127 nhr-62 nhr-98 unc-55 nhr-53 nhr-51 nhr-86 nhr-3 nhr-13 nhr-133 nhr-8 nhr-174 nhr-14 nhr-97 nhr-54 nhr-71 nhr-28 nhr-69 nhr-57 nhr-25 nhr-1
nhr-85 nhr-77 nhr-49 nhr-130 nhr-153 nhr-100 nhr-11 nhr-134 nhr-121 nhr-40 nhr-199 nhr-169 nhr-79 nhr-164 nhr-18 nhr-23 nhr-4 nhr-154 nhr-59 nhr-41 nhr-31 nhr-44 sex-1 nhr-75 nhr-12
nhr-19 nhr-61 nhr-91 nhr-9 nhr-10 nhr-89 nhr-103 nhr-124 nhr-115 nhr-268 nhr-111

Gene list: Nuclear hormone receptor, ligand-binding domain
